BL4031 (BCAS2)
Homo sapiens, Harmonizome dataset NURSA Protein Complexes

Set type: protein complex
Association: protein-protein complex associations by identification of protein in complex recovered using IP-MS
Measurement: protein complex by immuno-precipitation followed by mass spectrometry

Genes (199):
RBM39, DSTN, FLNA, SMARCC2, RPS3A, SMARCA5, AAR2, PPIE, PDHX, MYH14, LDHB, SPTBN1, TUBB4B, EFTUD2, FNBP4, RPL3L, CRBN, LSM2, TUBB, H2AC8, CCAR2, DDX5, HSPA4, RPL3, GTF3C2,
GAPDH, TCOF1, YWHAB, SNRNP200, FASN, CCNK, DDX17, ALDOA, H1-1, CRNKL1, SNRPD2, DHX15, HNRNPF, H1-10, NUMA1, RPS27A, RPS8, PPIL1, BCAS2, DDX23, TFIP11, HSPA8, PPP4R2, RPL6, CWC15,
RBM10, H4C1, DHX38, RUVBL1, TUBB2A, TOP1, H2AC7, SYF2, XAB2, ACTG2, HNRNPK, ELOA, DHX8, SNRNP40, PRPF19, LMNA, MATR3, HNRNPR, TUBA3E, HINT1, NUCLEOLIN, EXOSC2, HSPB1, SNRPD3, ACTG1,
H4C16, STK3, DLST, RPL4, RPS13, RIF1, PAXBP1, TXLNA, TPI1, CDC40, GPATCH1, HSPA2, RPS11, HNRNPA3, SMDT1, H1-3, DNAJC17, RPS6, ILF3, RPSA, ALYREF, HSPA5, PRPF6, TRIM28, WDR83,
RPS2, TOP2B, RPL9, U2AF2, RPL11, RBM25, RPS14, PCMT1, RPS3, HNRNPC, C4B, RPL8, ACTBL2, DCD, AQR, HSP90AA1, PLRG1, TUBB6, PPWD1, HNRNPU, DDX21, HSPA9, CDK12, STK4, RPL17P39,
RPL29, PSMD2, PDHA1, ARID2, RPL13, CCT7, FIP1L1, EXOSC10, RPLP2, ACTB, H2BC10, PRPF8, PCBP2, TUBA1B, RPS4X, HNRNPA1, UBA52, SRP14, RPL7A, HSPA6, DDB1, NOLC1, RABGAP1, DLAT, RPL15,
CTNNBL1, MDC1, DHX35, RPS19, HSPA1L, RPLP1, VCL, MKI67, HSP90AB1, ELOC, TCP1, XPO4, CDC5L, CFL2, CCT3, RPS18, TRA2B, TKT, TOP2A, CCDC12, PDHB, LDHA, NCK1, HNRNPAB, RFC3,
SNRPA1, RFC2, RPLP0, NPM1, HRNR, SLTM, RPL7, HNRNPM, PBRM1, ISY1, CCT5, PRKDC, RPL10A, IQGAP1, NHP2, SNW1, YBX3, PPIA, SF3B2, DKC1, IGFBP3, HSPA1B, SART1, EXOSC3
